# decreased histone H3-K4 trimethylation during G0

Organism: Schizosaccharomyces pombe
Source: PomBase single-locus phenotype annotations

A cellular process phenotype observed in the vegetative growth phase of the life cycle in which trimethylation of lysine at position 4 of histone H3 occurs to a lower extent than normal during G0 phase.

Genes whose perturbation gives this phenotype (1):
- sam1 (S-adenosylmethionine synthetase): sam1-1 (amino_acid_mutation, Not assayed or wild type, Western blot assay) PMID:30240645

Identifier: FYPO:0006694
Synonyms: decreased histone H3 K4 trimethylation during G0; decreased histone H3-K4 trimethylation during cell quiescence; decreased histone H3-K4 trimethylation during quiescence; decreased histone H3K4 trimethylation during G0; decreased histone H3K4me3 during G0; decreased histone lysine H3 K4 trimethylation during G0
Parent terms: is a abnormal chromatin organization during G0; is a abnormal histone methylation
